Organism: Caenorhabditis elegans
Source: WormEnrichr library GO Molecular Function GeneRIF Predicted zscore
Set type: genes predicted for the term from their co-expression with genes already linked to it

Genes (200):
daz-1 C09D4.4 pup-2 npp-7 ptpn-22 nefr-1 lat-1 atx-2 W06B4.1 cpb-3 pqn-20 memi-1 puf-8 Y50D7A.8 mip-2 oops-1 rmh-1 rict-1 pqn-59 cnk-1 Y59A8B.21 rga-4 lin-45 wago-1 pod-1
wdr-5.3 nos-1 Y73B3A.1 Y65A5A.2 dog-1 hpo-40 chl-1 K11D2.4 nos-3 oma-2 rnp-8 rcor-1 cpg-1 taf-6.2 rev-3 C06A1.4 ints-2 cgh-1 ptr-2 osta-3 puf-7 tmem-131 F19B10.5 F45F2.10 C01F1.6
tbc-20 ttc-17 zyg-11 ima-2 samp-1 F31F6.1 aap-1 Y56A3A.16 T24D1.3 mrp-4 tpxl-1 natc-1 W04A8.6 cdc-48.1 zif-1 memi-2 fcho-1 puf-6 rskn-1 F20G4.2 F56C9.10 slmp-1 acs-13 meg-1 ced-3
T19B4.5 kin-4 lin-36 D1044.6 glh-2 F53C11.5 cye-1 ddl-2 pqn-87 B0511.12 mask-1 ZK688.5 car-1 gls-1 lip-1 ptc-1 puf-3 num-1 rfip-2 F55A11.7 mtm-10 npp-14 clk-2 dagl-2 R119.1
larp-5 zyg-9 F41H10.3 C50E3.5 M106.2 trcs-2 wee-1.3 sur-2 C50F2.2 xnd-1 ect-2 C27D9.1 attf-3 nte-1 gld-1 Y45G5AM.9 tbc-2 mex-5 klp-19 mrp-7 npp-9 ama-1 sec-16A.1 ani-2 gsox-1
ubxn-3 F53F8.5 acs-4 lin-41 uba-1 mre-11 bris-1 rsa-2 ani-3 gpa-16 cec-10 wip-1 sqv-5 gla-3 gld-2 dcap-2 ikke-1 dna-2 orc-1 nhl-2 pms-2 ppm-1.D pdzd-8 Y57A10A.31 K12D12.5
nfx-1 inpp-4B tlk-1 imb-3 rbm-26 mel-28 Y55B1AR.2 nemp-1 F31F6.2 slfl-5 usip-1 par-3 Y49G5B.1 Y34D9A.7 puf-5 dgk-4 gld-4 K09E3.7 ntl-2.2 cdk-12 pis-1 C50B6.3 hrpu-1 rom-4 arid-1
hrde-1 sel-5 Y41D4B.4 T11G6.5 F23H11.2 F33H2.2 cyld-1 xpc-1 parp-1 bath-40 gex-5 mex-1 chs-1 dock-11 puf-11 glp-1 smc-6 wnk-1 M04F3.5 efa-6 R06C7.2 F26G1.1 cbd-1 tsct-2 dab-1

Set: DNA polymerase activity (GO:0034061)
